# PMC8335898-12864 2021 7904 MOESM12 ESM.xlsx-down Fts Vs Fs-Unnamed 7

Organism: Homo sapiens
Source: Enrichr library Rummagene signatures
Set type: gene sets mined from supplementary tables of open-access papers
Resource: https://rummagene.com/

Labelled down (21):
- MRPS9 (mitochondrial ribosomal protein S9)
- GNG10 (G protein subunit gamma 10)
- MYD88 (MYD88 innate immune signal transduction adaptor)
- BICD1 (BICD cargo adaptor 1)
- ITGA5 (integrin subunit alpha 5)
- CDYL2 (chromodomain Y like 2)
- PHB1 (prohibitin 1)
- CNNM1 (cyclin and CBS domain divalent metal cation transport mediator 1)
- EPN3 (epsin 3)
- KIAA0930 (KIAA0930)
- PGBD5 (piggyBac transposable element derived 5)
- KLHL5 (kelch like family member 5)
- NNT (nicotinamide nucleotide transhydrogenase)
- VPS29 (VPS29 retromer complex component)
- TAF5L (TATA-box binding protein associated factor 5 like)
- RBSN (rabenosyn, RAB effector)
- SLCO3A1 (solute carrier organic anion transporter family member 3A1)
- HOXB8 (homeobox B8)
- FKBP3 (FKBP prolyl isomerase 3)
- DENND2C (DENN domain containing 2C)
- TMEM247 (transmembrane protein 247)

Study: PMC8335898
